Rfx1 (regulatory factor X, 1 (influences HLA class II expression))
Mus musculus, TransmiR v3, ChIP-seq

Level 1: binding at a predicted promoter (98):
- mmu-let-7e
- mmu-mir-101c
- mmu-mir-103-1
- mmu-mir-106b
- mmu-mir-12187
- mmu-mir-12195
- mmu-mir-12206
- mmu-mir-1224
- mmu-mir-125a
- mmu-mir-128-1
- mmu-mir-129-2
- mmu-mir-132
- mmu-mir-140
- mmu-mir-15b
- mmu-mir-16-2
- mmu-mir-191
- mmu-mir-1942
- mmu-mir-1970b
- mmu-mir-1970c
- mmu-mir-208b
- mmu-mir-212
- mmu-mir-219a-1
- mmu-mir-23b
- mmu-mir-24-1
- mmu-mir-25
- mmu-mir-26a-2
- mmu-mir-27b
- mmu-mir-2861
- mmu-mir-29b-2
- mmu-mir-29c
- mmu-mir-3082
- mmu-mir-3083
- mmu-mir-3086
- mmu-mir-3095
- mmu-mir-3098
- mmu-mir-3101
- mmu-mir-3103
- mmu-mir-3104
- mmu-mir-320
- mmu-mir-325
- mmu-mir-330
- mmu-mir-338
- mmu-mir-339
- mmu-mir-350
- mmu-mir-3960
- mmu-mir-3971
- mmu-mir-425
- mmu-mir-5100
- mmu-mir-5104b
- mmu-mir-5112
- mmu-mir-5113
- mmu-mir-5119
- mmu-mir-5126
- mmu-mir-5136
- mmu-mir-546
- mmu-mir-5620
- mmu-mir-5621
- mmu-mir-6236
- mmu-mir-6345
- mmu-mir-6369
- mmu-mir-6390
- mmu-mir-6541
- mmu-mir-670
- mmu-mir-681
- mmu-mir-688
- mmu-mir-6902
- mmu-mir-6934
- mmu-mir-6986
- mmu-mir-6988
- mmu-mir-6997
- mmu-mir-6999
- mmu-mir-700
- mmu-mir-7001
- mmu-mir-7011
- mmu-mir-7016
- mmu-mir-702
- mmu-mir-7023
- mmu-mir-7047
- mmu-mir-7048
- mmu-mir-7053
- mmu-mir-7055
- mmu-mir-7060
- mmu-mir-7073
- mmu-mir-7077
- mmu-mir-7078
- mmu-mir-7080
- mmu-mir-7227
- mmu-mir-7240
- mmu-mir-7664
- mmu-mir-7665
- mmu-mir-8095
- mmu-mir-8098
- mmu-mir-93
- mmu-mir-935
- mmu-mir-9718
- mmu-mir-9768
- mmu-mir-99b
- mmu-mir-9b-3

Level 2: binding at a promoter supported by high-throughput data (87):
mmu-mir-7045, mmu-mir-6912, mmu-mir-872, mmu-mir-6966, mmu-mir-7046, mmu-mir-219c, mmu-mir-6982, mmu-mir-6371, mmu-mir-7220, mmu-mir-568, mmu-mir-344d-1, mmu-mir-6952, mmu-mir-706, mmu-mir-3569, mmu-mir-3618, mmu-mir-760, mmu-mir-697, mmu-mir-7670, mmu-mir-92b, mmu-mir-1958, mmu-mir-7663, mmu-mir-22, mmu-mir-6970, mmu-mir-8094, mmu-mir-3057,
mmu-mir-3069, mmu-mir-7064, mmu-mir-344g, mmu-mir-7084, mmu-mir-30e, mmu-mir-692-1, mmu-mir-30c-1, mmu-mir-129-1, mmu-mir-7000, mmu-mir-6975, mmu-mir-6407, mmu-mir-207, mmu-mir-6987, mmu-mir-3077, mmu-mir-344-1, mmu-mir-7070, mmu-mir-344h-1, mmu-mir-148b, mmu-mir-7666, mmu-mir-33, mmu-mir-344b, mmu-mir-6967-2, mmu-mir-671, mmu-mir-7028, mmu-mir-344h-2,
mmu-mir-3088, mmu-mir-874, mmu-mir-7118, mmu-mir-30d, mmu-mir-344c, mmu-mir-9769, mmu-mir-6984, mmu-mir-343, mmu-mir-7068, mmu-mir-3473e, mmu-mir-344d-2, mmu-mir-7675, mmu-mir-7049, mmu-mir-423, mmu-mir-6933, mmu-mir-6998, mmu-mir-709, mmu-mir-1947, mmu-mir-7237, mmu-mir-3099, mmu-mir-7054, mmu-mir-7037, mmu-mir-6929, mmu-mir-7052, mmu-mir-6907,
mmu-mir-344-2, mmu-mir-344d-3, mmu-mir-8090, mmu-mir-7682, mmu-mir-344e, mmu-mir-6399, mmu-mir-6905, mmu-mir-6926, mmu-mir-6971, mmu-mir-7a-2, mmu-mir-7a-1, mmu-mir-1306
